# Neonatal Infection

Organism: Homo sapiens
Source: Harmonizome dataset DisGeNET Gene-Disease Associations
Set type: disease
Association: gene-disease associations curated from genetic association studies
Measurement: genetic association by data aggregation from genome-wide association and other genetic association studies

disease cluster belonging to disease group infection (Genetic Association Database)

Genes (17):
- S100A12 (S100 calcium binding protein A12)
- MBL2 (mannose binding lectin 2)
- CALCA (calcitonin related polypeptide alpha)
- TNF (tumor necrosis factor)
- UROD (uroporphyrinogen decarboxylase)
- ADIPOQ (adiponectin, C1Q and collagen domain containing)
- IL6 (interleukin 6)
- NOD2 (nucleotide binding oligomerization domain containing 2)
- ATN1 (atrophin 1)
- CD14 (CD14 molecule)
- IL4 (interleukin 4)
- NOD1 (nucleotide binding oligomerization domain containing 1)
- LEP (leptin)
- FCGR1A (Fc gamma receptor Ia)
- CADM1 (cell adhesion molecule 1)
- IL4R (interleukin 4 receptor)
- CRP (C-reactive protein)

Link: https://www.disgenet.org/browser/0/1/0/C0854706
